GO term: molybdopterin cofactor biosynthetic process
Species: Escherichia coli K-12
Database: Gene Ontology annotations
Description: The chemical reactions and pathways resulting in the formation of the molybdopterin cofactor (Moco), essential for the catalytic activity of some enzymes, e.g. sulfite oxidase, xanthine dehydrogenase, and aldehyde oxidase. The cofactor consists of a mononuclear molybdenum (Mo-molybdopterin) or tungsten ion (W-molybdopterin) coordinated by one or two molybdopterin ligands.
Identifier: GO:0032324
Synonyms: molybdopterin cofactor anabolism; molybdopterin cofactor synthesis
Parent terms: is a molybdopterin cofactor metabolic process; is a organophosphate biosynthetic process
Child terms with annotated genes: Mo-molybdopterin cofactor biosynthetic process (14)
Aspect: biological process
Evidence codes: IBA biological aspect of ancestor; IDA direct assay; IEA electronic annotation; IMP mutant phenotype

Genes annotated directly (3):
- moaE (molybdopterin synthase catalytic subunit): involved in, IEA
- moeA (molybdopterin molybdotransferase): involved in, IEA
- mog (molybdopterin adenylyltransferase): acts upstream of or within, IMP PMID:10636880; IDA PMID:15632135 | involved in, IBA

Further genes annotated to more specific terms (11):
fdhD, moaA, moaB, moaC, moaD, mobA, mobB, mocA, moeB, napA, tusA
